Gene list: cleavage furrow termination defective early emb WBPhenotype:0001886
Species: Caenorhabditis elegans
Database: WormEnrichr library Phenotypes WormBase 2018
Set type: genes associated with a phenotype

Genes (24):
- let-502 (Rho-associated protein kinase let-502)
- klp-7 (Kinesin-like protein)
- zen-4 (Kinesin-like protein)
- mlc-4 (Myosin regulatory light chain)
- klp-12 (Kinesin-like protein klp-12)
- T12A7.7 (pseudo)
- dyn-1 (Dynamin)
- atn-1 (Alpha-actinin, sarcomeric)
- cyk-1 (WAPL domain-containing protein)
- bir-1 (Chromosomal passenger complex protein bir-1)
- klp-19 (Kinesin-like protein klp-19)
- par-4 (Serine/threonine-protein kinase par-4)
- plk-1 (Serine/threonine-protein kinase plk-1)
- par-2 (RING-type domain-containing protein)
- rack-1 (Small ribosomal subunit protein RACK1)
- rme-1 (Dynamin-type G domain-containing protein)
- arx-1 (Actin-related protein 3)
- air-2 (Aurora/IPL1-related protein kinase 2)
- gdi-1 (Rab GDP dissociation inhibitor)
- spd-1 (Protein regulator of cytokinesis 1)
- tor-2 (Torsin)
- unc-44 (AO66 ankyrin;Ankyrin-2;Trans-sialidase;UNC-44;ZU5 domain-containing protein)
- zyg-9 (Zygote defective protein 9)
- gck-1 (Germinal center kinase 1;non-specific serine/threonine protein kinase)
